chitin deacetylase activity
Saccharomyces cerevisiae S288C, Gene Ontology annotations

Catalysis of the reaction: chitin + H2O = chitosan + acetate.

Identifier: GO:0004099
Parent terms: is a hydrolase activity, acting on carbon-nitrogen (but not peptide) bonds, in linear amides; is a deacetylase activity
Aspect: molecular function
Evidence codes: IBA biological aspect of ancestor; IDA direct assay; IEA electronic annotation; IGI genetic interaction; IMP mutant phenotype; RCA reviewed computational analysis

Genes annotated directly (2):
- CDA1 (chitin deacetylase CDA1): enables, IGI with CDA2 PMID:8940152; IMP PMID:8940152; IMP PMID:9133736; IEA; 2 more
- CDA2 (chitin deacetylase CDA2): enables, IDA PMID:11812231; IGI with CDA1 PMID:8940152; IMP PMID:8940152; IMP PMID:9133736; 3 more
